D-ribose catabolic process
Candida albicans SC5314, Gene Ontology annotations

The chemical reactions and pathways resulting in the breakdown of D-ribose (ribo-pentose).

Identifier: GO:0019303
Synonyms: D-ribose breakdown; D-ribose catabolism; D-ribose degradation
Parent terms: is a D-ribose metabolic process; is a pentose catabolic process
Aspect: biological process
Evidence codes: IMP mutant phenotype

Genes annotated directly (1):
- RBK1 (putative ribokinase): acts upstream of or within, IMP PMID:38982056
